Set: cbr1
Species: Homo sapiens
Database: Harmonizome dataset GeneRIF Biological Term Annotations
Description: carbonyl reductase 1. The protein encoded by this gene belongs to the short-chain dehydrogenases/reductases (SDR) family, which function as NADPH-dependent oxidoreductases having wide specificity for carbonyl compounds, such as quinones, prostaglandins, and various xenobiotics. Alternatively spliced transcript variants have been found for this gene. [provided by RefSeq, Nov 2013] (NCBI Entrez Gene Database, 873)
Set type: biological term
Association: gene-biological term associations from literature-supported statements describing functions of genes
Measurement: association by literature curation

Genes (10):
- AKR1C1 (aldo-keto reductase family 1 member C1)
- AKR1C3 (aldo-keto reductase family 1 member C3)
- CBR1 (carbonyl reductase 1)
- CBR3 (carbonyl reductase 3)
- MIR574 (microRNA 574)
- MIR921 (microRNA 921)
- NFE2L2 (NFE2 like bZIP transcription factor 2)
- PTGES (prostaglandin E synthase)
- PTGES2 (prostaglandin E synthase 2)
- PTGES3 (prostaglandin E synthase 3)
